# protein localization to cytoskeleton

Organism: Sus scrofa
Source: Gene Ontology annotations
Aspect: biological process
Evidence codes: IBA biological aspect of ancestor; IEA electronic annotation

A process in which a protein is transported to, or maintained in, a location within the cytoskeleton.

Genes annotated directly (1):
- SACK1H (scaffolding CK1 anchoring protein H): involved in, IBA; IEA

Further genes annotated to more specific terms (33):
- ABL1 (ABL proto-oncogene 1, non-receptor tyrosine kinase)
- ANKS4B (ankyrin repeat and sterile alpha motif domain containing 4B)
- C2CD3 (C2 domain containing 3 centriole elongation regulator)
- CCDC14 (coiled-coil domain containing 14)
- CEP131 (centrosomal protein 131)
- CEP192 (centrosomal protein 192)
- CEP250 (centrosomal protein 250)
- CEP350 (centrosomal protein 350)
- CEP78 (centrosomal protein 78)
- CTTNBP2NL (CTTNBP2 N-terminal like)
- DIAPH1 (diaphanous related formin 1)
- FILIP1 (filamin A interacting protein 1)
- FILIP1L (filamin A interacting protein 1 like)
- GAS2L1 (growth arrest specific 2 like 1)
- GAS2L2 (growth arrest specific 2 like 2)
- KIF20B (kinesin family member 20B)
- LOC102165761 (heterogeneous nuclear ribonucleoprotein U)
- LRRC45 (leucine rich repeat containing 45)
- LUZP1 (leucine zipper protein 1)
- MAPRE1 (microtubule associated protein RP/EB family member 1)
- MAPRE2 (microtubule associated protein RP/EB family member 2)
- MAPRE3 (microtubule associated protein RP/EB family member 3)
- MID1 (midline 1)
- MID2 (midline 2)
- NUDCD3 (NudC domain containing 3)
- PCM1 (pericentriolar material 1)
- SACK1D (scaffolding CK1 anchoring protein D)
- SNX10 (sorting nexin 10)
- SPAG5 (sperm associated antigen 5)
- STIL (STIL centriolar assembly protein)
- STK3 (serine/threonine kinase 3)
- TRIM69 (tripartite motif containing 69)
- USH1C (USH1 protein network component harmonin)

Identifier: GO:0044380
Synonyms: protein localisation to cytoskeleton
Parent terms: is a protein localization to organelle
Child terms with annotated genes: protein localization to microtubule cytoskeleton (27); protein localization to actin cytoskeleton (6)
